TUB
Homo sapiens, miEAA, NPInter mature

microRNAs (27):
hsa-miR-1256, hsa-miR-1260a, hsa-miR-1260b, hsa-miR-1285-3p, hsa-miR-182-3p, hsa-miR-193a-3p, hsa-miR-19a-3p, hsa-miR-19b-1-5p, hsa-miR-21-3p, hsa-miR-2110, hsa-miR-3121-3p, hsa-miR-3163, hsa-miR-409-3p, hsa-miR-412-3p, hsa-miR-4256, hsa-miR-4271, hsa-miR-4282, hsa-miR-432-3p, hsa-miR-488-3p, hsa-miR-499a-3p, hsa-miR-505-3p, hsa-miR-513a-3p, hsa-miR-520d-3p, hsa-miR-524-3p, hsa-miR-612,
hsa-miR-654-3p, hsa-miR-744-3p
